Gene list: Lysosome
Species: Homo sapiens
Database: Harmonizome dataset COMPARTMENTS Text-mining Protein Localization Evidence Scores 2025
Description: A small lytic vacuole that has cell cycle-independent morphology and is found in most animal cells and that contains a variety of hydrolases, most of which have their maximal activities in the pH range 5-6. The contained enzymes display latency if properly isolated. About 40 different lysosomal hydrolases are known and lysosomes have a great variety of morphologies and functions. (Gene Ontology, GO_0005764)
Link: http://amigo.geneontology.org/amigo/term/GO:0005764
Set type: cellular component
Association: protein-cellular component associations from automated text-mining of biomedical literature
Measurement: association by text-mining

Genes (1000):
LAMP1, BECN1, CTSB, MTOR, CTSS, CTSD, ATG5, SQSTM1, MAP1LC3B, TFEB, ATG7, LAMP2, ULK1, AKT1, IL1B, ATG12, TNF, CTSL, RAB5A, GABARAPL1, IL6, GABARAPL2, IFNG, FBF1, PIK3CG,
NPC1, PIK3CA, PIK3CB, EEA1, CD8A, DNAH8, CD4, PIK3C3, CASP3, SNCA, TP53, PINK1, MAP1S, GAPDH, ATG16L1, BCL2, EGFR, GBA1, ATG3, TLR4, INS, CASP1, APP, MAP1B, TGFB1,
ATG14, ATG13, TFRC, RAB11A, CD63, IL10, NPC2, RB1CC1, SMPD1, MCOLN1, OGA, MAP1LC3A, PRKN, HSPA8, IL18, RPS6KB1, APOE, PXDNL, EGF, TLR9, GABARAP, ANXA5, RHEB, TLR2, HSPA4,
CYCS, CD68, GLB1, IGF2R, BNIP3, ERBB2, STAT3, IL1A, CCL2, IDUA, SCARB2, ATP4A, HIF1A, ATP12A, UVRAG, MYC, RPTOR, CXCL8, CALCOCO2, TLR7, ZNF395, IL2, NBR1, IL4, HSP90AA1,
STX17, SCGB1D1, MGAM, PIK3R4, CD300C, NFKB1, HSP90AB1, BAX, SIRT1, TLR3, MYD88, ASAH1, CD274, CSF2, SRC, ATP13A2, PTEN, IFNB1, SCARB1, LRRK2, RAB7A, ATG4B, OPTN, FCGRT, PPT1,
CASP8, CD44, TSC2, CTNNB1, ATG10, ITGAM, MAPK3, VPS35, ATG101, CD86, CTSK, ACE2, PCSK9, IGF1, IFNA1, FOXO3, TFE3, JUN, GUSB, CTSC, MMP9, TSG101, CTSA, VAMP8, FN1,
BCL2L1, CANX, RAB27A, TBK1, BNIP3L, CLN3, MPO, BACE1, WIPI1, RRAGC, HSPA5, AMBRA1, CD80, GSK3B, TARDBP, PPARGC1A, TPCN2, CASP9, RIGI, MAPT, CTSG, CD36, LGMN, RAB4A, FCGR3B,
GZMB, RRAGA, IRF3, ITGAX, AIF1, CAV1, PTPRC, ICAM1, NEDD4, EIF4EBP1, TREM2, RUBCN, TOMM20, HMGB1, SORT1, VAMP7, MFN2, PARP1, NCOA4, SNAP29, CD40, ELANE, CALR, FURIN, LOC124905743,
GSDMD, TRAF6, CD9, HMOX1, PPARG, STAT1, CBL, ABCA1, ARSA, NFE2L2, CD81, FOXO1, PSEN1, CCL5, CXCR4, PARK7, CTNS, CGAS, GALNS, CYBB, FBXO32, LTF, WIPI2, FASLG, SLC38A9,
IDS, GALC, LRP2, CTLA4, SOD1, DNM1L, VPS4A, SGSH, ERVW-1, TMPRSS2, TLR8, AIM2, IL13, MRC1, CTSZ, ULK2, STK11, TYRP1, RRAGB, CCL3, GRN, KEAP1, EIF2AK3, GPX4, NAGLU,
FUNDC1, BDNF, CSF1, CLCN7, HDAC6, CDKN2A, UGCG, CTSH, RRAGD, RIPK1, RAB10, ESR1, TGOLN2, VDAC1, INSR, NOD2, VCP, RAB8A, C1D, CTRL, FTH1, FOXP3, STUB1, GOLPH3, CFTR,
ARF6, CCND1, MMP2, ATG9A, TNFRSF1A, ATF6, CLEC7A, NLRC4, DRAM1, LAMTOR1, TMEM106B, FIS1, EIF2AK2, MYH14, ANKRD44, HGS, MCL1, APOB, GFAP, MAPK8, AGFG1, ERN1, ERVFRD-1, CALM3, RIPK3,
LYST, HMGCR, RHOA, CX3CR1, CD209, SYK, PRTN3, XBP1, VPS39, GOLGA2, M6PR, ERV3-1, MLKL, IRF7, IGF1R, IFI30, BECN2, MAVS, PPARA, PTGS2, CDC42, SLC11A2, CLN6, CD28, CXCL12,
RAB35, MAP1LC3C, LAPTM4B, TAX1BP1, SLC2A1, CD47, RABIF, IRGM, VPS26A, GAA, CALML3, CALML5, CREB1, TLR1, GPX3, MFN1, CLN5, MLST8, CALML6, CALML4, CD19, PRKACB, GPX2, PRKACG, HAMP,
ATM, SLCO6A1, SERPINA1, GPT, CCR5, NGF, SREBF2, GPX7, USP8, RPS6KB2, GPX8, CSF3, ARF1, NFKBIA, CD163, CXCL1, MITF, GPX5, CCR2, GPX6, MT1E, MAN2B1, SNX1, KLRK1, FLCN,
ARRB1, MCOLN3, CCL4, CSF1R, NEDD4L, BCL2L11, C3, ZUP1, JAK2, CDPF1, RICTOR, GCG, CTSF, SESN2, ACE, ARRB2, MDM2, ABCB1, TPCN1, PKM, ARL8B, ZFYVE1, IGF2, IFIH1, VPS18,
CST3, GNPTAB, SMPD2, VCAM1, CD1D, CHMP2B, IFNAR1, BRAF, IL15, B2M, PDCD1, BIRC5, CHAMP1, EIF2S1, CD34, PLEKHM1, TMEM175, CD40LG, SORL1, ATG4A, TLR5, SREBF1, TNFSF11, CLTC, VPS29,
TRIM63, CHIT1, NLRP1, EFNA5, DNAJB1, APOA1, CLU, IL5, LCN2, SLC11A1, PECAM1, ATG4D, DEPTOR, SPHK1, HDAC9, GM2A, RAB29, PYCARD, IRS1, DNM2, FUCA1, IDO1, ABCG1, SNAP23, CLN8,
SLTM, ITPR1, ABL1, LEP, FCGR1A, SYT7, FCGR2A, BAG3, CD74, GBA2, HSPB3, AKT1S1, UNC93B1, LGALS8, KDR, SLC40A1, PLEK, NTRK1, IL1R1, SIRT3, IKBKB, SLC2A4, RAB27B, RAB32, AXL,
MCOLN2, ADAM10, MAPK1, IFITM3, TXNIP, KIT, PLEK2, NCAM1, CDK4, ATG4C, CD276, APAF1, COX4I1, PNPLA2, DPP4, CUBN, BST2, RAB1A, CD38, TLR6, FOLR2, VPS11, CD33, ANXA2, TYROBP,
HSP90B1, ERLN, RETREG1, CTSE, FADD, TFAM, STX7, PLIN2, XIAP, ARL5B, CLTCL1, CTRB1, TNFSF10, ESX1, CXXC1, ASGR1, FCGR2B, CCR7, EPG5, SLC3A2, OSBP, ATF4, PSEN2, VAMP3, ISG15,
EPS15, CTRB2, NOD1, FGF7, IL3, ITPR3, VTI1B, TYR, HSPB1, GNPTG, ATP6V1A, ABCG2, PLG, IL33, LGALS4, VPS16, SLC17A5, ITGB2, RPS6, JAK1, H3C13, H3-5, H3-4, H3-7, TJP1,
CAMKK2, EIF4E, SMPD3, ADAM17, DNTT, FUS, HLA-DMA, MERTK, TH, FOS, CD69, IDE, STX6, LAMP3, DDX53, FOLR3, AGER, TRAF3, DDIT3, SOD2, FTL, CASP7, SUMF1, RBFOX3, ERBB3,
TFEC, FGF10, PI3, IRAK1, GRB2, CIDEB, VWF, NOTCH1, TCHP, RAB6A, TBC1D15, POTEF, ACP5, SELL, MAN2C1, FGF8, LOX, IZUMO1R, FGF4, UCHL1, NQO1, MAP2K1, MUC1, FGF18, SDCBP,
ADRB2, FGF9, PMEL, FGF20, FYN, FGF5, CXCL9, CMA1, RAB2A, MFF, SMAD2, TNFRSF8, LAMTOR2, FGF17, FGF16, FGF6, LAPTM5, SOX2, IL22, ATP7A, TMEM192, CUL3, PDGFRB, FGF3, FGF22,
MFSD8, HAVCR2, SERPINE1, VPS33A, CDK5, TNFRSF10B, YKT6, ACSL4, ITIH4, CX3CL1, SDC1, FLOT1, PLA2G15, IRF1, CDK2, CAPN1, SIRPA, P2RY12, KNG1, BRCA1, MMP3, ADIPOQ, A2M, LAP3, UBQLN2,
EPAS1, IL7, SNAI1, SNX27, LAMTOR4, PTK2, SLC7A11, LMNB1, DNASE2, POMC, BIN1, STEAP3, LY75-CD302, GNLY, HGSNAT, DIABLO, SPI1, MSTN, ATP6AP1, GOLGB1, BSG, FIG4, DDIT4, SPTLC3, SPHK2,
VAMP2, STX4, ATG2A, P2RX7, CDH2, ANXA1, CHUK, WDR45, HSPA1B, APOL1, CFLAR, UNC13D, SELE, CASTOR1, CXCR2, CD1C, SMAD3, GJA1, MMEL1, ATG9B, SPTLC1, LDHA, LCK, NEU4, PROM1,
TNFRSF10A, XPR1, DAPK1, SEC22B, USP14, HSPB2, SPTLC2, ANPEP, ATP6V0A1, PDCD6IP, LAG3, CD83, CD82, GSR, TIMP1, TMEM119, PRKCA, THY1, DPP7, PCNA, STAT5A, NOX4, IREB2, RAB7B, TRAT1,
NANOS3, GZMA, NCR1, PARL, MMP14, DHX58, STAT5B, SLC7A5, EIF2AK4, SOCS3, SNAPIN, NRP1, EDN1, EPCAM, FASN, CDK1, CAPN2, FUCA2, VAPA, DICER1, SGK1, RAB38, LYN, ATP6V1B2, ATP6AP2,
FOLH1, ARG2, CXCL2, PICALM, SLC66A1, STIM1, PLAU, PLA2G6, TCIRG1, NAGA, OSTM1, BCR, TBC1D7, OLR1, MAP3K5, MAPK14, ATG2B, VMP1, ITGB1, PRG2, PMAIP1, BTRC, CXCR3, LMLN, KLF4,
PANX1, AXIN1, CCZ1B, SHH, BTK, RELA, TIMD4, F3, IKBKG, SPG11, TGFA, STAT6, WDFY3, RUNX2, STAM, HLA-A, CST7, SNX2, SLC15A4, MAPKAP1, PLIN1, KLRC1, SYP, TOLLIP, MUL1,
PLIN3, SIRT2, HPS4, UBE3A, VAPB, SMAD4, PTPN11, HRAS, NEK7, KCTD7, KLRD1, ITGAE, SMURF1, THBS1, MMP1, LPL, HSPA9, FKBP1A, MEFV, WAS, CD22, ATXN3, POU5F1, GSDMA, SNX5,
RAB14, CTTN, IDO2, MSR1, RAC2, NT5E, EP300, CKM, FLT3, SIGLEC1, GOLGA1, VPS13C, IKBKE, LY96, ZKSCAN3, CCNL2, ENTPD1, IDH1, CP, STAMBP, CHMP2A, ITCH, TRIM21, CST4, UBE2S,
SLC1A5, PF4, CD1B, CMTM6, SNX17, TRIM16, SLC6A3, CKB, OCLN, DCTN1, ATP6V1H, HPRT1, SLC29A3, HYAL2, SOCS1, SYNJ1, CD24, STX8, CCL20, HSPB8, VLDLR, UBA1, PDCD1LG2, HCLS1, DNM1,
CUL1, KCNA3, CKMT1B, IFNA2, CKMT2, NCR3, MAOB, AGO2, IAPP, ENTPD2, BANF1, RAB34, ACO1, E2F1, ACHE, STAT2, SEC61A1, PLA2G2A, NCF1, IRF5, YIPF1, FGF13, LGALS9, C5AR1, ATP6V0C,
MX1, MCU, PGK1, VAC14, RAB22A, HDAC1, CORO1A, SNX3, NCSTN, SKP1, CLCN3, NTRK2, GNS, XDH, GGA3, NANOG, CLCN5, LIPE, BLOC1S1, LMBRD1, IFITM1, NEU3, CASP2, KITLG, TG,
PLAT, SESN1, SLC39A8, CTSV, IRF8, PDIA3, TRPV1, LAMTOR3, ATP6V0D1, PTPN1, ABCC1, DHFR, MMP13, PPIG, VCL, FNIP1, SPAM1, VTN, HAVCR1, CDKN1B, NRAS, CISH, CYP3A4, CDH5, PPT2,
ERBB4, CCN2, BAG1, PLK1, CCNB1, C1QA, STARD3, SH3GLB1, STAM2, PCSK1, CXCL11, ATF3, DNAJC5, LAMTOR5, USP7, EPHA2, RAB5C, SLC39A14, H2BC21, EZR, TGFBR1, ATP7B, DNMT1, ZAP70, SIRT6,
ALK, LMAN1, FGF21, IFIT1, RAB9A, ASAH2, IRAK4, RHOT1, TNFRSF9, NEU2, DEPDC5, SH2D3A, TERT, CFL2, CD59, SMCR8, TBX21, PLD2, BIRC2, NES, G6PC1, EGR1, AGTR1, MMUT, NRBF2
